# abnormal nucleated erythrocyte cell number

Organism: Mus musculus (genes given as human orthologs)
Source: Harmonizome dataset MPO Gene-Phenotype Associations
Set type: phenotype
Association: gene-phenotype associations from phenotyping studies of knockout mice
Measurement: association by various assays depending on phenotype

abnormal numbers of nucleated red blood cells at stages when these cells are normally replaced by mature, enucleated, red blood cells (Mammalian Phenotype Ontology, MP_0012397)

Genes (40):
- CCBE1 (collagen and calcium binding EGF domains 1)
- IKZF1 (IKAROS family zinc finger 1)
- SIN3B (SIN3 transcription regulator family member B)
- PKNOX1 (PBX/knotted 1 homeobox 1)
- RB1 (RB transcriptional corepressor 1)
- KLF1 (KLF transcription factor 1)
- MED1 (mediator complex subunit 1)
- TMOD3 (tropomodulin 3)
- SLC4A4 (solute carrier family 4 member 4)
- IGF2R (insulin like growth factor 2 receptor)
- SPTB (spectrin beta, erythrocytic)
- MAEA (macrophage erythroblast attacher, E3 ubiquitin ligase)
- SLC7A1 (solute carrier family 7 member 1)
- SLC20A1 (solute carrier family 20 member 1)
- MYB (MYB proto-oncogene, transcription factor)
- DPH1 (diphthamide biosynthesis 1)
- DIAPH3 (diaphanous related formin 3)
- ZFP36L2 (ZFP36 like 2 zinc finger CCCH-type)
- IL6ST (interleukin 6 cytokine family signal transducer)
- PDGFRB (platelet derived growth factor receptor beta)
- SPTA1 (spectrin alpha, erythrocytic 1)
- DNASE2 (deoxyribonuclease 2, lysosomal)
- LIG1 (DNA ligase 1)
- NCOR1 (nuclear receptor corepressor 1)
- ANK1 (ankyrin 1)
- E2F4 (E2F transcription factor 4)
- SLC4A1 (solute carrier family 4 member 1 (Diego blood group))
- PLVAP (plasmalemma vesicle associated protein)
- KAT6A (lysine acetyltransferase 6A)
- CAPNS1 (calpain small subunit 1)
- JMJD6 (jumonji domain containing 6, arginine demethylase and lysine hydroxylase)
- JUN (Jun proto-oncogene, AP-1 transcription factor subunit)
- TTC7A (tetratricopeptide repeat domain 7A)
- PKLR (pyruvate kinase L/R)
- FERMT3 (FERM domain containing kindlin 3)
- KLF2 (KLF transcription factor 2)
- RUNX1 (RUNX family transcription factor 1)
- NFE2L1 (NFE2 like bZIP transcription factor 1)
- SOCS3 (suppressor of cytokine signaling 3)
- RUNX2 (RUNX family transcription factor 2)

Link: http://www.informatics.jax.org/searches/Phat.cgi?id=MP:0012397
